Organism: Homo sapiens
Source: Enrichr library Rare Diseases AutoRIF Gene Lists
Set type: genes associated with a disease
Resource: https://amp.pharm.mssm.edu/geneshot/

Genes (71):
- GCA (grancalcin)
- PTS (6-pyruvoyltetrahydropterin synthase)
- F2 (coagulation factor II, thrombin)
- HP (haptoglobin)
- TAT (tyrosine aminotransferase)
- INSC (INSC spindle orientation adaptor protein)
- CAPS2 (calcyphosine 2)
- GHRH (growth hormone releasing hormone)
- TYR (tyrosinase)
- PSD (pleckstrin and Sec7 domain containing)
- MTHFR (methylenetetrahydrofolate reductase)
- NAGA (alpha-N-acetylgalactosaminidase)
- F7 (coagulation factor VII)
- FGB (fibrinogen beta chain)
- P2RY12 (purinergic receptor P2Y12)
- PF4 (platelet factor 4)
- CYP21A2 (cytochrome P450 family 21 subfamily A member 2)
- FERMT3 (FERM domain containing kindlin 3)
- APC (APC regulator of Wnt signaling pathway)
- PTPN11 (protein tyrosine phosphatase non-receptor type 11)
- NPB (neuropeptide B)
- BCR (BCR activator of RhoGEF and GTPase)
- IGF1 (insulin like growth factor 1)
- TTPA (alpha tocopherol transfer protein)
- NOTO (notochord homeobox)
- RAP1GAP (RAP1 GTPase activating protein)
- CR2 (complement C3d receptor 2)
- TNXA (tenascin XA (pseudogene))
- CFD (complement factor D)
- C9 (complement C9)
- FBN1 (fibrillin 1)
- HFE (homeostatic iron regulator)
- FDPS (farnesyl diphosphate synthase)
- TNXB (tenascin XB)
- PLG (plasminogen)
- TG (thyroglobulin)
- TFPI (tissue factor pathway inhibitor)
- TNF (tumor necrosis factor)
- SRI (sorcin)
- FGL2 (fibrinogen like 2)
- C3 (complement C3)
- SCT (secretin)
- THBD (thrombomodulin)
- F9 (coagulation factor IX)
- FGA (fibrinogen alpha chain)
- POLE (DNA polymerase epsilon, catalytic subunit)
- CAPS (calcyphosine)
- MARCO (macrophage receptor with collagenous structure)
- FAP (fibroblast activation protein alpha)
- AFP (alpha fetoprotein)
- PIP (prolactin induced protein)
- SOS1 (SOS Ras/Rac guanine nucleotide exchange factor 1)
- COIL (coilin)
- CA2 (carbonic anhydrase 2)
- F5 (coagulation factor V)
- CRP (C-reactive protein)
- VWF (von Willebrand factor)
- FGG (fibrinogen gamma chain)
- IGHD (immunoglobulin heavy constant delta)
- CGA (glycoprotein hormones, alpha polypeptide)
- CCS (copper chaperone for superoxide dismutase)
- INS (insulin)
- ABO (ABO, alpha 1-3-N-acetylgalactosaminyltransferase and alpha 1-3-galactosyltransferase)
- MAG (myelin associated glycoprotein)
- HRG (histidine rich glycoprotein)
- AFM (afamin)
- NLRP3 (NLR family pyrin domain containing 3)
- BOLL (boule RNA binding protein)
- POLL (DNA polymerase lambda)
- FH (fumarate hydratase)
- F8 (coagulation factor VIII)

Gene set: Fibrinogen deficiency congenital
